# Conspicuously happy disposition

Organism: Homo sapiens
Source: Human Phenotype Ontology gene annotations

An unusually happy demeanor over time, which can also be observed during inappropriate situations that should, for example, cause distress, fear, or anger.

Genes with this phenotype in their diseases (5):
- HNRNPH2 (heterogeneous nuclear ribonucleoprotein H2): intellectual developmental disorder, X-linked, syndromic, Bain type (OMIM:300986, 1/6)
- KANSL1 (KAT8 regulatory NSL complex subunit 1): Koolen-de Vries syndrome (OMIM:610443, 16/18)
- SATB2 (SATB homeobox 2): 2q32q33 deletion syndrome (ORPHA:251019, occasional)
- SIN3A (SIN3 transcription regulator family member A): chromosome 15q24 deletion syndrome (OMIM:613406)
- SLC9A6 (solute carrier family 9 member A6): Christianson syndrome (ORPHA:85278, frequent)

Identifier: HP:0100024
Synonyms: Conspicious happy aspect; Happy aspect
Parent terms: is a Happy demeanor
